allergic asthma
Homo sapiens, Alliance of Genome Resources disease annotations

An extrinsic asthma that is characterized by symptoms that are triggered by an allergic reaction caused by inhaled allergens such as dust mite allergen, pet dander, pollen and mold. The disease has symptom coughing, has symptom wheezing, has symptom shortness of breath or has symptom rapid breathing, and has symptom chest tightness.

Identifier: DOID:9415
Synonyms: extrinsic asthma with acute exacerbation; extrinsic asthma with status asthmaticus
Parent terms: is a respiratory allergy; is a extrinsic asthma
Evidence codes: IAGP association of genotype and phenotype; IDA direct assay; IEA electronic annotation; IEP expression pattern; IGI genetic interaction

Associated genes (40):
- CHIT1 (chitinase 1): marker, IEP PMID:29420850 | implicated, IDA PMID:29572197
- PTGDR2 (prostaglandin D2 receptor 2): implicated, IAGP PMID:22947041 | implicated via orthology, IEA based on Ptgdr2 (Rno)
- HLA-C (major histocompatibility complex, class I, C): implicated, IAGP PMID:28380482
- TNC (tenascin C): implicated, IAGP PMID:18305139; IGI PMID:18305139
- HLA-B (major histocompatibility complex, class I, B): implicated, IAGP PMID:28380482
- HLA-DPA1 (major histocompatibility complex, class II, DP alpha 1): implicated, IAGP PMID:28380482
- HLA-DRB1 (major histocompatibility complex, class II, DR beta 1): implicated, IAGP PMID:22397267
- HLA-DPB1 (major histocompatibility complex, class II, DP beta 1): implicated, IAGP PMID:28380482
- IL5 (interleukin 5): implicated via orthology, IEA based on Il5 (Rno)
- HPGDS (hematopoietic prostaglandin D synthase): implicated, IAGP PMID:12002745
- IFNGR2 (interferon gamma receptor 2): implicated, IAGP PMID:25994869
- PGAP3 (post-GPI attachment to proteins phospholipase 3): implicated, IAGP PMID:22188591; IAGP PMID:31959860
- TRPV1 (transient receptor potential cation channel subfamily V member 1): implicated via orthology, IEA based on Trpv1 (Rno)
- WDR36 (WD repeat domain 36): implicated, IAGP PMID:19198610
- NOS2 (nitric oxide synthase 2): marker, IEP PMID:19286931 | implicated, IAGP PMID:34946286
- IL17A (interleukin 17A): marker, IEP PMID:25394579
- NOS1 (nitric oxide synthase 1): implicated, IAGP PMID:10673365
- BCL2 (BCL2 apoptosis regulator): marker via orthology, IEA based on Bcl2 (Rno)
- TBX21 (T-box transcription factor 21): implicated, IAGP PMID:17949803
- FAS (Fas cell surface death receptor): marker via orthology, IEA based on Fas (Rno)
- PDE4D (phosphodiesterase 4D): marker via orthology, IEA based on Pde4d (Rno)
- CDHR3 (cadherin related family member 3): implicated, IDA PMID:30584054
- EPX (eosinophil peroxidase): marker, IEP PMID:11846868
- FASLG (Fas ligand): marker via orthology, IEA based on Faslg (Rno)
- TRPA1 (transient receptor potential cation channel subfamily A member 1): implicated via orthology, IEA based on Trpa1 (Rno)
- IL6 (interleukin 6): implicated, IAGP PMID:25994869
- RNASE3 (ribonuclease A family member 3): marker via orthology, IEA based on Rnase3 (Rno)
- GSDMB (gasdermin B): implicated, IAGP PMID:32795586
- IL33 (interleukin 33): implicated, IAGP PMID:28266165
- NPSR1 (neuropeptide S receptor 1): implicated, IAGP PMID:19996348; IGI PMID:18305139; IAGP PMID:17285544; 2 more
- LTC4S (leukotriene C4 synthase): implicated, IAGP PMID:22722751
- ADCY9 (adenylate cyclase 9): implicated, IAGP PMID:28076799 | marker via orthology, IEA based on Adcy9 (Rno)
- PTGDR (prostaglandin D2 receptor): implicated, IAGP PMID:21883277
- LRRC3C (leucine rich repeat containing 3C): implicated, IAGP PMID:22732088
- IL7R (interleukin 7 receptor): marker, IEP PMID:26999524
- ORMDL3 (ORMDL sphingolipid biosynthesis regulator 3): marker, IEP PMID:35321632 | implicated, IAGP PMID:25930191; IAGP PMID:22986918
- GC (GC vitamin D binding protein): marker, IEP PMID:24730464
- DENND1B (DENN domain containing 1B): implicated, IAGP PMID:28668455
- IL33R (interleukin 33 receptor): marker, IEP PMID:11463601 | implicated, IAGP PMID:28266165
- IL17F (interleukin 17F): marker, IEP PMID:28606156; IEP PMID:25394579

Shown not to apply (1):
- CDHR3 : not implicated, IAGP PMID:26493291
